Organism: Homo sapiens
Source: miEAA, miRPathDB GO Biological process mature

microRNAs (1):
hsa-miR-204-5p

microRNA set: positive regulation of prostaglandin biosynthetic process
